# CHCHD3 (coiled-coil-helix-coiled-coil-helix domain containing 3)

Organism: Homo sapiens
Source: ChEA3 tissue library, ovary
Content: genes co-expressed with the factor in samples of this tissue

Co-expressed genes (300):
CHMP3, SLC25A41, APOBEC3C, CDC73, CSNK1A1, DRC11, FNBP4, TMC7, VPS52, EFHD2, GBP1P1, RP11-354K4.1, RP11-386I23.1, SLC25A48, CSNK1G3, KDM3A, FES, RARG, CROCCP3, SLC18A1, FBXO25, RHOQP2, MRPL45P1, NCALD, RPS7P9,
MTMR12, RP11-1223D19.2, TUBBP1, MRPL28, PLXDC1, AC026271.5, HNRNPA1P21, RPS4XP19, MRPL37P1, TRAV4, VENTXP4, DROSHA, ZSCAN4, YAP1P1, VPS41, PCLO, RP1-276J11.3, RP11-126F18.2, LINC00680, MLLT3, RP11-514O12.4, RPP14, RP11-131J4.12, AC078899.3, VPS26AP1,
RP11-175P19.2, ZMAT1, DR1, NDUFB4, RP11-378I6.2, RP11-395G17.1, PDE6A, RP11-338N12.1, RP11-249L21.4, NCAPGP2, CTC-232H10.1, RP11-885B4.2, SCGB3A2, ZNF141, DNAJA1P1, LPAR4, FBXL8, RFTN1P1, EZHIP, OR10T1P, IGHV3OR16-6, AC012493.1, RP1-232L22__B.1, RP5-1025A1.2, RP11-290O12.1,
ATG7, OR5AC4P, OR2H5P, AC092570.1, OR4Q1P, TAAR4P, OSBPL9P2, IGHV3-57, RP1-290I10.2, ELOCP2, RP4-792G4.3, AC000078.5, ALMS1P1, UGT1A13P, TMOD4, TMCO5B, SUCLA2P3, PTP4A1P6, RP11-21I4.2, RP11-728C8.1, RP11-123M21.2, AC009474.1, MTND6P19, RP11-359H3.1, NCBP2AS2,
RP11-123C21.3, RP11-745I13.1, HMGB3P14, GEMIN6, MPHOSPH9, MAJIN, FBXO36P1, TAS2R39, TUT7, SH3D19, NADK2, NPM1P33, MTCO1P55, PEX7, FAR2P3, SSX4, SSX4B, RP11-244K5.6, KCNJ3, NEUROD1, AC025263.3, RPL5P20, MTND1P35, RP11-435I10.4, OR4A1P,
MANSC4, ZNF750, PYCR2, GPM6A, RP11-428P16.3, RPL6P27, AC103563.7, CTNNBL1, ST13P10, OR9Q2, LYSMD1, KCNJ2, ZFP64, HEPACAM, KB-1396H2.2, RP11-38O23.4, KCNAB3, NOS2P3, RP11-203L2.3, PABPC1L2A, HDAC1P2, BX842568.2, PTPN6, CHRNA5, RP5-837I24.1,
DCAF1, WDR45, ACTG1P9, HINT2P1, KIF2B, RPL7AP56, VPS33A, MCHR2, FOSL1P1, PCDHGA10, CD1A, RP11-536C10.12, NLRP8, RPL26P30, CATSPER3, ECD, RASA3, RBM22P2, FTLP6, THRAP3, PAQR7, SLC4A1, BCL6, H1-9P, ATAT1,
LRP2BP, BDH2P1, OR10G7, BAIAP2L1, GCM1, JADE2, ATAD3C, KB-1572G7.4, COPS8, SFMBT2, ZNF670-ZNF695, PPM1M, RP11-339A11.1, TAS2R30, RPSAP48, AC055733.1, AC009022.1, IFT70A, GDPGP1, PDCD6IPP2, SLITRK5, ZNF302, DDX59, RP11-562A8.1, CCT3,
PTCH2, CTD-2528L19.4, RP11-445O16.2, LILRB2, GS1-165B14.2, TBR1, NDUFS5, CDK16, TGIF2-RAB5IF, RP11-58E21.1, TTC16, PXT1, MAP3K7CL, RP11-586D19.1, CCDC159, TPH2, GTF2IRD1P1, DHRS12, SPPL2B, BARX2, KCNA7, AL136097.1, AKR1B1P1, RP11-578F21.1, RP11-1217F2.21,
NUTM2A, DNAJC30, RP4-756H11.5, MARCKSL1P2, LRRC69, AC091493.1, KCNAB1, RP11-47I22.4, NRP1, FUT2, GPR137C, MADD, DBNDD2, ORC4, AP000705.8, CNNM2, RP11-619A10.1, THUMPD1P1, PRELID1P3, FXYD5, SHC4, PATZ1, MAP6, C3, RTL5,
LCTL, GMPS, ABR, RP11-756P10.3, KAT14, RP11-392E22.9, SBK1, KCNMB3, AC087499.5, HDIP1, BCL7B, KARS1P3, MX2, ZNF277, TEX9, YBX1P1, TAS2R43, RP11-540B6.3, MNS1, TMEM132B, TPH1, ZNF767P, LILRB4, PRRG3, GPR85,
MMP12, RP11-10G12.2, TLK2, NGLY1, BLOC1S1, PTPN18, CKAP2L, ELOCP33, CFLAR, MTCO1P25, RP11-548K23.11, UBE2D1, PFN1P1, RP1-296G17.3, DDX19A, S100A1, RP11-402K9.1, LRRC37A, SLC39A6, SF3A3P1, TADA2A, PACRGL, RP11-616K22.1, MAP1LC3B2, RP13-130D24.1
